superoxide-generating NAD(P)H oxidase activity
Candida tropicalis MYA-3404, Gene Ontology annotations

Catalysis of the reaction: NAD(P)H + O2 = NAD(P)H + O2-.

Identifier: GO:0016175
Parent terms: is a oxidoreductase activity, acting on NAD(P)H, oxygen as acceptor
Aspect: molecular function
Evidence codes: IEA electronic annotation

Genes annotated directly (1):
- CFL11 (Cfl11p): enables, IEA
